DG(20:5(5Z,8Z,11Z,14Z,17Z)/20:3(5Z,8Z,11Z)/0:0)
Homo sapiens, Harmonizome dataset HMDB Metabolites of Enzymes

Link: http://www.hmdb.ca/metabolites/HMDB07574
Set type: metabolite
Association: protein-metabolite associations by manual literature curation
Measurement: association by literature curation

Genes (120):
- UNC13C (unc-13 homolog C)
- PITPNM1 (phosphatidylinositol transfer protein membrane associated 1)
- PNLIPRP3 (pancreatic lipase related protein 3)
- PCYT1A (phosphate cytidylyltransferase 1A, choline)
- DGKD (diacylglycerol kinase delta)
- RACGAP1 (Rac GTPase activating protein 1)
- PLCG1 (phospholipase C gamma 1)
- PRKCZ (protein kinase C zeta)
- TRPC3 (transient receptor potential cation channel subfamily C member 3)
- AKAP13 (A-kinase anchoring protein 13)
- PLEKHM1 (pleckstrin homology and RUN domain containing M1)
- RASGRP3 (RAS guanyl releasing protein 3)
- BRAF (B-Raf proto-oncogene, serine/threonine kinase)
- CHPT1 (choline phosphotransferase 1)
- MOGAT3 (monoacylglycerol O-acyltransferase 3)
- ARHGAP29 (Rho GTPase activating protein 29)
- PLCH1 (phospholipase C eta 1)
- ROCK2 (Rho associated coiled-coil containing protein kinase 2)
- ROCK1 (Rho associated coiled-coil containing protein kinase 1)
- KSR1 (kinase suppressor of ras 1)
- PLCE1 (phospholipase C epsilon 1)
- PLCD1 (phospholipase C delta 1)
- PRKCG (protein kinase C gamma)
- CDC42BPA (CDC42 binding protein kinase alpha)
- PLEKHM3 (pleckstrin homology domain containing M3)
- PDZD8 (PDZ domain containing 8)
- PGS1 (phosphatidylglycerophosphate synthase 1)
- PLCB3 (phospholipase C beta 3)
- DGAT2L6 (diacylglycerol O-acyltransferase 2 like 6)
- RASSF5 (Ras association domain family member 5)
- RASGRP2 (RAS guanyl releasing protein 2)
- STAC3 (SH3 and cysteine rich domain 3)
- PRKCQ (protein kinase C theta)
- DGKG (diacylglycerol kinase gamma)
- PLCB2 (phospholipase C beta 2)
- LPL (lipoprotein lipase)
- PRKCI (protein kinase C iota)
- PRKCB (protein kinase C beta)
- TRPC7 (transient receptor potential cation channel subfamily C member 7)
- RAF1 (Raf-1 proto-oncogene, serine/threonine kinase)
- TRPC6 (transient receptor potential cation channel subfamily C member 6)
- STAC (SH3 and cysteine rich domain)
- LIPE (lipase E, hormone sensitive type)
- PRKCA (protein kinase C alpha)
- DGKK (diacylglycerol kinase kappa)
- DGAT2 (diacylglycerol O-acyltransferase 2)
- DAGLB (diacylglycerol lipase beta)
- DGKI (diacylglycerol kinase iota)
- DGKA (diacylglycerol kinase alpha)
- KSR2 (kinase suppressor of ras 2)
- PNPLA3 (patatin like domain 3, 1-acylglycerol-3-phosphate O-acyltransferase)
- DGKB (diacylglycerol kinase beta)
- TNS2 (tensin 2)
- UNC13A (unc-13 homolog A)
- MYO9A (myosin IXA)
- PLCB4 (phospholipase C beta 4)
- RASGRP4 (RAS guanyl releasing protein 4)
- CDS1 (CDP-diacylglycerol synthase 1)
- DAGLA (diacylglycerol lipase alpha)
- RASGRP1 (RAS guanyl releasing protein 1)
- PLCZ1 (phospholipase C zeta 1)
- STAC2 (SH3 and cysteine rich domain 2)
- DGAT1 (diacylglycerol O-acyltransferase 1)
- MOGAT2 (monoacylglycerol O-acyltransferase 2)
- CDC42BPG (CDC42 binding protein kinase gamma)
- CHN1 (chimerin 1)
- PNLIP (pancreatic lipase)
- PLCH2 (phospholipase C eta 2)
- DGKQ (diacylglycerol kinase theta)
- ARHGEF2 (Rho/Rac guanine nucleotide exchange factor 2)
- ARHGAP45 (Rho GTPase activating protein 45)
- DEF8 (differentially expressed in FDCP 8 homolog)
- PRKCH (protein kinase C eta)
- VAV3 (vav guanine nucleotide exchange factor 3)
- PLPP2 (phospholipid phosphatase 2)
- GAL3ST1 (galactose-3-O-sulfotransferase 1)
- PRKCE (protein kinase C epsilon)
- CDC42BPB (CDC42 binding protein kinase beta)
- MYO9B (myosin IXB)
- LIPC (lipase C, hepatic type)
- PNLIPRP2 (pancreatic lipase related protein 2 (gene/pseudogene))
- PNLIPRP1 (pancreatic lipase related protein 1)
- AWAT2 (acyl-CoA wax alcohol acyltransferase 2)
- ARHGEF28 (Rho guanine nucleotide exchange factor 28)
- PLCB1 (phospholipase C beta 1)
- PRKD2 (protein kinase D2)
- AGK (acylglycerol kinase)
- CIT (citron rho-interacting serine/threonine kinase)
- GMIP (GEM interacting protein)
- RASSF1 (Ras association domain family member 1)
- MOGAT1 (monoacylglycerol O-acyltransferase 1)
- DGKE (diacylglycerol kinase epsilon)
- LIPG (lipase G, endothelial type)
- UNC13B (unc-13 homolog B)
- ARAF (A-Raf proto-oncogene, serine/threonine kinase)
- AWAT1 (acyl-CoA wax alcohol acyltransferase 1)
- CDIPT (CDP-diacylglycerol--inositol 3-phosphatidyltransferase)
- PNPLA4 (patatin like domain 4, phospholipase and triacylglycerol lipase)
- LIPF (lipase F, gastric type)
- CDS2 (CDP-diacylglycerol synthase 2)
- VAV1 (vav guanine nucleotide exchange factor 1)
- RAPGEF2 (Rap guanine nucleotide exchange factor 2)
- CEL (carboxyl ester lipase)
- SGMS1 (sphingomyelin synthase 1)
- DGKH (diacylglycerol kinase eta)
- CHN2 (chimerin 2)
- PLEKHM1P1 (pleckstrin homology and RUN domain containing M1 pseudogene 1)
- PLCG2 (phospholipase C gamma 2)
- VAV2 (vav guanine nucleotide exchange factor 2)
- SNTG1 (syntrophin gamma 1)
- PRKD1 (protein kinase D1)
- PLPP3 (phospholipid phosphatase 3)
- PLPP1 (phospholipid phosphatase 1)
- PLCD3 (phospholipase C delta 3)
- DGKZ (diacylglycerol kinase zeta)
- PRKD3 (protein kinase D3)
- PRKCD (protein kinase C delta)
- PNPLA2 (patatin like domain 2, triacylglycerol lipase)
- SGMS2 (sphingomyelin synthase 2)
- PLCD4 (phospholipase C delta 4)
